Set: KALS1
Species: Homo sapiens
Database: Harmonizome dataset Achilles Cell Line Gene Essentiality Profiles
Set type: cell line
Association: gene-cell line associations by sensitivity of cell line to gene knockdown
Measurement: relative cell proliferation

Increased fitness (265):
SMARCE1, GPBAR1, ACBD3, MRGPRF, BCL2L13, PDK2, TBC1D2B, ANAPC5, OR2T4, FXYD7, UBQLN1, RRN3, IFI16, RNF130, FNTA, GUK1, CENPF, HCN3, U2SURP, TAF8, PPP1R15B, UGT2B15, POU2F2, SF3B4, P2RX2,
ZNF213, PRKCZ, SNRPC, MLEC, CD248, SLC30A9, ZNF16, ASGR1, DPP7, SRPRB, COQ8A, C11orf24, STON1, STK3, FCER1A, SP8, MAP3K21, ING2, ZSCAN10, ADSL, ACRBP, CCDC71, PIN1P1, GUCA2A, AFG3L2,
SPTBN4, CYBA, KAT6A, ZNF473, KLRC3, NMBR, MED1, PTPN7, SSBP4, SLC18B1, PSMD7, ZNF689, SLC7A10, DRG2, RPA2, BIRC2, FBXO5, C19orf48P, H4C9, DHPS, ENO1, RPS18, POP7, DNASE1L2, DHH,
EFHD1, WNK1, BRAF, ZFX, SHC4, RXRG, ATXN3, MDM4, DNM2, GATM, PARP1, METTL14, PCSK6, ZNF479, KIF1B, XYLB, GPR65, SEM1, PBX1, PSME1, APOBEC3F, MAP3K8, TIAM1, CHRNA4, RCSD1,
SEMA7A, LDLRAP1, VPS13D, ST3GAL3, SORD, HTR2C, TRRAP, NDUFS1, RASGRP2, WNK3, SEMA6A, S100A3, ZNF788P, RPS6, CDA, HSPA8, GPX6, BBOX1, ZNF174, SEMA6D, ZNF227, SOCS6, PMM1, NXF1, RPS15,
UBA2, TAF10, SFXN1, RAPSN, WFIKKN2, ADCYAP1R1, UCN, TCERG1L, SMARCB1, ZNF45, FOSB, OIT3, ZNF345, SIRT7, WNT1, AKR1E2, MUL1, PSMD9, FOXL2, AXIN2, CSK, TSG101, AP2M1, HOXC11, FBXW7,
UBE2I, STON1-GTF2A1L, ARHGEF1, NUP205, NDUFS7, SLC6A4, TPCN2, PRKD3, GPR19, PAF1, RBM15, HCK, P3H1, GPR107, IRF6, TMLHE, MINK1, NEUROG2, MTFMT, TAS2R9, NDUFB3, ACVR2B, PSMA1, RPS8, GTF2IRD1,
TASP1, APC, EGR3, FZD9, HBD, CD163, PMPCB, ZNF773, CHST14, SCGB1A1, ITGA9, ATP1A4, EFNA2, CCND1, GPR132, RBBP4, PGRMC2, SLC17A7, PTPN6, DNM1P46, TOPBP1, CDC14C, ADORA1, SLA2, OR1S1,
RLIM, NFX1, RHBDD3, NTAN1, ETV1, NAAA, TBL3, ACO2, RTP1, EZH2, AUP1, CHAF1A, SLC7A5, KCNE2, DDR2, LARGE2, MXD3, PI4KAP2, NDUFA11, UBQLN4, GRIN3A, SORCS2, ST13, ROCK2, HTT,
ZNF557, POLR2D, USP17L5, ARID1A, FIP1L1, DEFA3, PAPOLA, RNASEH2A, PGAM1, SUPV3L1, DNAJB12, CELSR1, DPP6, CELA2B, PRPF6, BCL2L10, ZNF140, LONP1, CAP2, NUP214, ZC3H13, RPP25, PSMB1, CNOT7, RAP2C,
IKZF2, THAP12, SPINK2, CRADD, TRPV3, SQOR, RNF138, ELAC2, KAT2A, PHF6, IL4, PCDH11X, SLC19A2, RNF149, ZNF273

Decreased fitness (237):
ST8SIA1, OR52W1, DRP2, PARP8, ZNF117, POLM, ZNF514, NR0B2, SH3TC1, RGS4, IGF1, MYEF2, GRIN2A, FRK, CHUK, PIR, LAMP2, OR10A5, ALDH1A1, CHST10, ZNF91, USP21, HMGCS1, ANP32E, TECTA,
PCSK1, ZWILCH, MYLIP, CIB4, KCNH8, STARD8, ARFGAP3, EN2, APOC3, AJAP1, PTGFR, ENPP2, ZNF626, COL4A2, OSTM1, OR5M1, ADIPOR2, ERCC6, HNMT, KIR2DL4, POU2F3, RNPEP, RBBP7, AGAP6, NES,
CSF1, H2BW2, ASF1B, TEAD2, SOCS4, AGTR1, GAL3ST4, LOC390877, ZNF143, FABP1, DPYS, ATP11A, GK, CSTB, CTPS2, DNAJB4, ABHD14A, GCM1, ZNF93, NCBP3, CCNB1IP1, DPM1, HOXC8, PDE9A, MAN1A2,
ZNF426, DCP1B, PTGES3, LPAR4, ANXA8, CYP26A1, ZNF692, GAD2, MIF, CPB2, CD200R1, VTA1, ALDH7A1, LRRFIP2, EED, ADH6, MBD3, ZNF485, TRAF4, NOP16, TCF19, STX12, RARRES1, TRNT1, ADNP,
TNS1, PEG3, SLC10A6, BAG6, KRT5, PRB4, CCDC146, CCT2, MAST4, H2AC6, FTH1P3, HYAL1, PLCB3, AADAC, TSHZ3, TBC1D9B, UBE2R2, CDKL3, CBLB, KRT18, ANXA8L1, NCAPD2, HABP2, BCL7C, DRC8,
DNAI7, RRAGB, TWNK, BIRC8, ADARB2, CASK, WDSUB1, EDN1, FAM131B, ELMO3, PAK2, PYROXD1, F11R, CYP24A1, PIP4K2C, ZNF737, GOLGA4, IKBKB, SP2, SRI, KRT3, EYS, LPAR3, APPBP2, CIB3,
RNF212, DNA2, RHO, COMT, CYP2D6, HSDL1, USP20, ADRM1, TGFB1, CSGALNACT1, CTTN, GJB1, MUCL3, UNC5C, FREM1, DYRK1B, SDHD, CPA4, DCX, G2E3, BUB1, TONSL, PIR-FIGF, TREML2, BTNL3,
E2F3, SLC9A2, MUC7, KLHL9, EFEMP2, TPK1, H2AC16, SMAD2, MAN2B1, PLA2G6, HAND2, BRPF3, BCORL1, TNFSF12, LTBP4, RTRAF, SLC22A13, TULP3, ARHGEF12, DCT, SCN11A, FBXO34, IRX5, JAG2, CRY1,
ATP6V0D2, CDKL4, ANAPC2, SLC31A1, ZNF254, ALDH2, FCGR2B, ARSL, ADAMTSL4, COX10, SENP3, NR3C2, CXCL16, PRDM7, ZNF398, RABGGTA, SCUBE3, SYT15, KNG1, GLS2, PRG3, SPTLC2, SV2B, PCDHA4, C1orf87,
KRT7, DBH, RAB36, POT1, RNF112, TBC1D8, TANK, SSX7, PLAAT1, SGO1, AMDHD2, PCDHB14
